# PMC7327976-mmc3.xlsx-down In CKD-Symbol

Organism: Homo sapiens
Source: Enrichr library Rummagene signatures
Set type: gene sets mined from supplementary tables of open-access papers
Resource: https://rummagene.com/

Labelled down (54):
LAMC2, SPOCK3, GABRA2, PDGFRL, GYPE, MRPL2, B4GALT1, GYPB, FBLN1, HYAL3, EDA, APOD, SPARC, RAPGEF5, SPON1, PRLR, FGF6, CPA3, ITGB3, MTCL2, DEAF1, GYPA, PF4, STX1A, IL36RN,
ID1, EPHB2, POGLUT2, MAGT1, LALBA, QPRT, RCN2, SOD3, PF4V1, IL24, MAP3K9, STC2, CRISP1, RSF1, CRLF2, PIGR, PDGFRA, NT5DC3, ISLR, HILPDA, GREM2, INHA, ACR, CLU, BMP15,
CHST10, MFAP3L, MGAT4B, SFTPC

Study: PMC7327976
